Organism: Candida tropicalis MYA-3404
Source: Gene Ontology annotations
Aspect: molecular function
Evidence codes: IEA electronic annotation

Genes annotated directly (1):
- CTRG_00456 (uncharacterized protein): enables, IEA

GO term: sphingolipid floppase activity
Catalysis of the movement of a sphingolipid from the cytosolic to the exoplasmic leaflet of a membrane, using energy from the hydrolysis of ATP.
Identifier: GO:0046623
Synonyms: sphingolipid flippase activity; sphingolipid floppase activity (cytosolic to exoplasmic leaflet)
Parent terms: is a sphingolipid intramembrane carrier activity; is a floppase activity
